Organism: Homo sapiens
Source: DisGeNET, all sources
Class: Disease or Syndrome

Score below 0.1, mostly text-mined (7):
IFNG, IL2, IL4, IL10, TNF, AZIN2, GADL1

Disease: AIDS related illness
UMLS: C0740842
